# E2F3 (E2F transcription factor 3)

Organism: Homo sapiens
Source: TransmiR v3, literature

Activated microRNAs (18):
- hsa-let-7a: PMID 20404092
- hsa-let-7i: feedback loop; PMID 20404092
- hsa-mir-106b: feedback loop; PMID 20404092
- hsa-mir-15a: feedback loop; PMID 20404092
- hsa-mir-15b: feedback loop; PMID 20404092
- hsa-mir-16: PMID 20404092
- hsa-mir-17: feedback loop; PMID 17135249
- hsa-mir-18a: PMID 17135249
- hsa-mir-195: feedback loop; PMID 20404092
- hsa-mir-19a: feedback loop; PMID 17135249
- hsa-mir-19b-1: feedback loop; PMID 17135249
- hsa-mir-20a: PMID 17135249
- hsa-mir-25: feedback loop; PMID 26961310
- hsa-mir-26a: PMID 26961310
- hsa-mir-27b: feedback loop; PMID 26961310
- hsa-mir-7: PMID 26961310
- hsa-mir-92a: PMID 26961310
- hsa-mir-92a-1: feedback loop; PMID 17135249

Repressed microRNAs (1):
- hsa-mir-200b: feedback loop; PMID 27027446

Regulated microRNAs, direction not stated (1):
- hsa-mir-34a: feedback loop; PMID 21516127
